Thrombocytopenia essential
Homo sapiens, Enrichr library Rare Diseases AutoRIF ARCHS4 Predictions

Set type: genes associated with a disease
Resource: https://amp.pharm.mssm.edu/geneshot/

Genes (200):
ACSL1, ADAM8, ADCY7, ADGRE5, ANAPC2, ANXA11, AOAH, AP5B1, APOBR, ARAP1, ARHGAP27, ARHGAP30, ARHGAP4, ARHGAP45, ARHGEF1, ARHGEF2, ARPC1B, ARRB2, BCL3, CAPZB, CD4, CD68, CEBPB, CHMP4B, CHPF2,
CHST11, CSF2RB, CSK, CTDSP1, CTSA, CTSS, CTSZ, CYBA, CYTH1, CYTH4, DENND4B, DNM2, DOCK2, DPP7, EFHD2, EHBP1L1, EHD1, ELF4, ELL, EMILIN2, EML3, FBRS, FCGRT, FERMT3, FLII,
FMNL1, FOSL2, FURIN, GAA, GAK, GBP2, GMIP, GNAI2, GPSM3, GRK2, GRK6, GRN, HCK, HCLS1, HELZ2, HLA-A, HLA-B, HLA-E, IGF2R, IKBKG, IL10RA, IL17RA, IL4R, IL6R, ISY1-RAB43,
ITGAX, KHNYN, KLF13, LAMP1, LAPTM5, LCP1, LCP2, LGALS9, LILRB2, LILRB3, LITAF, LRCH4, LRP10, LYN, MAN2B1, MAP2K3, MAP3K3, MAPKAPK2, MCL1, MGAT1, MOB3C, MSN, MVP, MYO1G, MYO9B,
NADK, NBEAL2, NCF2, NCF4, NCKAP1L, NCOA4, NFKB1, NFKB2, NINJ1, NLRC5, NOD2, NUCB1, OGFR, OSCAR, PACSIN2, PARP10, PIK3AP1, PIK3R5, PILRA, PLCB2, PLEKHM2, PLEKHO2, PNPLA6, PPM1M, PPP1R18,
PPP6R1, PRKCD, PTPN6, RAB35, RAB5C, RAPGEF1, RASA3, RASSF5, RELB, RHOG, RIN3, RIPK1, RNF19B, RPS6KA1, RXRA, SBNO2, SDF4, SEPTIN9, SH3BP1, SHKBP1, SIGLEC9, SIPA1, SIRPA, SLC15A3, SMAP2,
SPI1, SQOR, STAT5A, STAT5B, STAT6, STK40, STX11, STXBP2, SUN2, TAGLN2, TAP1, TBC1D2B, TBXAS1, TCIRG1, TEP1, TFE3, TGFB1, TGOLN2, THEMIS2, TICAM1, TLN1, TLR2, TMBIM1, TMEM127, TMEM140,
TNFAIP2, TNFRSF14, TNFRSF1A, TNFRSF1B, TNIP1, TOM1, TPP1, TRAPPC10, TRAPPC14, TRIM25, TYK2, TYMP, UNC13D, UNC93B1, UPF1, VASP, VSIR, WAS, WDR1, WDR81, WDTC1, WIPF1, ZC3H12A, ZDHHC5, ZYX
